DNAH5
Homo sapiens, Harmonizome dataset Pathway Commons Protein-Protein Interactions

dynein, axonemal, heavy chain 5. This gene encodes a dynein protein, which is part of a microtubule-associated motor protein complex consisting of heavy, light, and intermediate chains. This protein is an axonemal heavy chain dynein. It functions as a force-generating protein with ATPase activity, whereby the release of ADP is thought to produce the force-producing power stroke. Mutations in this gene cause primary ciliary dyskinesia type 3, as well as Kartagener syndrome, which are both diseases due to ciliary defects. [provided by RefSeq, Oct 2009] (NCBI Entrez Gene Database, 1767)

Link: http://www.ncbi.nlm.nih.gov/gene/1767
Set type: interacting protein
Association: protein-protein associations from low-throughput or high-throughput protein-protein interaction data
Measurement: association by data aggregation

Genes (1):
EIF4A2
